Malignant Pleural Effusions
Rattus norvegicus, Rat Genome Database disease ontology annotations

Presence of fluid in the PLEURAL CAVITY as a complication of malignant disease. Malignant pleural effusions often contain actual malignant cells.

Identifier: DOID:9007871
Synonyms: malignant pleural effusion
Parent terms: is a Pleural Neoplasms; is a Pleural Effusion
Evidence codes: ISO sequence orthology

Genes annotated directly (4):
- Mmp2 (matrix metallopeptidase 2): ISO PMID:17611666
- Il10 (interleukin 10): ISO PMID:30695099
- Ada (adenosine deaminase): ISO PMID:1689629; ISO PMID:1818842 | disease progression, ISO PMID:27300446
- Mmp9 (matrix metallopeptidase 9): ISO PMID:17611666
